Organism: Mus musculus
Source: Gene Ontology annotations
Aspect: biological process
Further genes annotated only to more specific terms: 1310
Evidence codes: IBA biological aspect of ancestor; IDA direct assay; IEA electronic annotation; IGI genetic interaction; IMP mutant phenotype; IPI physical interaction; ISA sequence alignment; ISO sequence orthology; ISS sequence or structural similarity; NAS non-traceable author statement; TAS traceable author statement

Genes annotated directly (98):
- Abl1 (Abl proto-oncogene 1, non-receptor tyrosine kinase): involved in, IGI with Epha4 (part of ephrin receptor signaling pathway) PMID:24658113; IEA; ISO
- Acot11 (acyl-CoA thioesterase 11): involved in, NAS PMID:11696000
- Akt1 (Akt serine/threonine kinase 1): acts upstream of or within, ISO PMID:14749367 | involved in, IBA
- Arfgef2 (ARF guanine nucleotide exchange factor 2): acts upstream of or within, ISO
- Cblb (Cbl proto-oncogene b): acts upstream of or within, IMP PMID:11070165
- Cilk1 (ciliogenesis associated kinase 1): involved in, ISS; IBA; ISO; IEA
- Clnk (cytokine-dependent hematopoietic cell linker): involved in, IMP PMID:26009488; IBA
- Cnksr2 (connector enhancer of kinase suppressor of Ras 2): acts upstream of or within, ISO
- Cntnap2 (contactin associated protein-like 2): involved in, IMP PMID:32675284
- Csk (c-src tyrosine kinase): involved in, IMP PMID:12612075
- Dab1 (disabled 1): involved in, TAS PMID:10460257
- Dapk1 (death associated protein kinase 1): involved in, IDA PMID:11485996; IBA; IEA; ISO
- Dapk2 (death-associated protein kinase 2): involved in, IBA; IEA; ISO; ISS PMID:10376525
- Dapk3 (death-associated protein kinase 3): involved in, IDA PMID:9488481; IBA; ISO; IEA
- Dok1 (docking protein 1): acts upstream of or within, IPI with Sirpa PMID:10585470
- Fam220a (family with sequence similarity 220, member A): involved in, IDA PMID:23917203
- Flot1 (flotillin 1): involved in, IMP (has input Slc6a3) PMID:21399631
- Fyn (Fyn proto-oncogene, Src family tyrosine kinase): involved in, IGI with Prnp (occurs in cerebral cortex neuron; part of response to amyloid-beta) PMID:22820466; IMP (has input Nox4; occurs in heart; part of negative regulation of hydrogen peroxide biosynthetic process) PMID:27525436; ISO; IEA
- Gna12 (guanine nucleotide binding protein, alpha 12): acts upstream of or within, IDA PMID:10037795
- Gna13 (guanine nucleotide binding protein, alpha 13): acts upstream of or within, IDA PMID:10037795
- Gprc5b (G protein-coupled receptor, family C, group 5, member B): involved in, IMP (occurs in white adipose tissue) PMID:23169819
- Gsk3b (glycogen synthase kinase 3 beta): acts upstream of or within, ISO PMID:14749367
- Haspin (histone H3 associated protein kinase): involved in, IDA PMID:10358056; IBA; ISO
- Ift122 (intraflagellar transport 122): involved in, IMP (part of negative regulation of smoothened signaling pathway) PMID:21209331
- Impact (impact, RWD domain protein): involved in, IDA PMID:24333428
- Inpp5d (inositol polyphosphate-5-phosphatase D): acts upstream of or within, IMP PMID:10704460
- Jak1 (Janus kinase 1): acts upstream of or within, IDA (occurs in T cell) PMID:8022486 | involved in, IEA; IBA
- Jak2 (Janus kinase 2): acts upstream of or within, IDA (occurs in T cell) PMID:8022486 | involved in, IEA; IBA
- Jak3 (Janus kinase 3): acts upstream of or within, IDA (occurs in T cell) PMID:8022486 | involved in, IEA; IBA
- Kit (Kit proto-oncogene receptor tyrosine kinase): acts upstream of or within, IDA (occurs in mast cell) PMID:10872802
- Lrrk2 (leucine-rich repeat kinase 2): involved in, IMP (occurs in cerebral cortex neuron) PMID:24464040; IBA; IEA
- Lyn (Lyn proto-oncogene, Src family tyrosine kinase): acts upstream of or within, IDA (occurs in mast cell) PMID:9000133
- Map3k20 (mitogen-activated protein kinase kinase kinase 20): involved in, IDA PMID:11042189
- Map3k3 (mitogen-activated protein kinase kinase kinase 3): acts upstream of or within, ISO PMID:15001576
- Map3k4 (mitogen-activated protein kinase kinase kinase 4): involved in, IDA PMID:16157600; IEA
- Map4k1 (mitogen-activated protein kinase kinase kinase kinase 1): involved in, IDA PMID:9003777; IBA
- Mapk14 (mitogen-activated protein kinase 14): involved in, IDA PMID:7914033; ISS; IBA; ISO
- Mark1 (MAP/microtubule affinity regulating kinase 1): involved in, ISS; IBA; ISO; IEA
- Mast1 (microtubule associated serine/threonine kinase 1): involved in, ISS; IBA
- Mc1r (melanocortin 1 receptor): involved in, IDA PMID:18292087
- Mcf2l (mcf.2 transforming sequence-like): involved in, IEA; ISS; ISO
- Mknk1 (MAP kinase-interacting serine/threonine kinase 1): involved in, IDA PMID:9155017; IBA; ISO
- Mknk2 (MAP kinase-interacting serine/threonine kinase 2): involved in, IDA PMID:9155017; IBA; IEA; ISO
- Myzap (myocardial zonula adherens protein): involved in, IDA PMID:20093627
- Nfam1 (Nfat activating molecule with ITAM motif 1): involved in, ISO; ISS PMID:12615919
- Nfatc1 (nuclear factor of activated T cells, cytoplasmic, calcineurin dependent 1): acts upstream of or within, ISO PMID:14749367
- Nlk (nemo like kinase): involved in, IDA PMID:9448268; IBA
- Nox4 (NADPH oxidase 4): involved in, IDA (occurs in cardiac muscle cell; has input Fyn; part of response to oxidative stress) PMID:27525436
- Nr4a3 (nuclear receptor subfamily 4, group A, member 3): involved in, IMP PMID:20566846
- Nrg3 (neuregulin 3): acts upstream of or within, IDA PMID:9275162 | involved in, IBA
- Nrgn (neurogranin): acts upstream of or within, TAS PMID:11016969
- Pag1 (phosphoprotein associated with glycosphingolipid microdomains 1): involved in, TAS PMID:12612075; IEA; IBA; ISO
- Pde2a (phosphodiesterase 2A, cGMP-stimulated): involved in, IMP PMID:28463107; ISO
- Pdk1 (pyruvate dehydrogenase kinase, isoenzyme 1): acts upstream of or within, ISA PMID:14749367
- Pea15a (proliferation and apoptosis adaptor protein 15A): acts upstream of or within, TAS PMID:8662970
- Pick1 (protein interacting with C kinase 1): involved in, NAS PMID:7844141
- Pikfyve (phosphoinositide kinase, FYVE type zinc finger containing): involved in, IDA PMID:9858586; IEA
- Pink1 (PTEN induced putative kinase 1): involved in, IDA PMID:14607334; IEA; ISO
- Plce1 (phospholipase C, epsilon 1): involved in, IEA; ISS; ISO
- Plcg2 (phospholipase C, gamma 2): involved in, IMP (occurs in dendritic cell; part of stimulatory C-type lectin receptor signaling pathway; part of cellular response to lectin) PMID:19136564; IMP (occurs in macrophage; part of stimulatory C-type lectin receptor signaling pathway; part of antifungal innate immune response) PMID:22041900; IEA; ISO
- Ppm1f (protein phosphatase 1F (PP2C domain containing)): involved in, ISS; ISO; IEA
- Prkcd (protein kinase C, delta): involved in, IBA; ISO; IEA
- Prkcq (protein kinase C, theta): acts upstream of or within, IMP (occurs in CD4-positive, alpha-beta T cell) PMID:12867038 | involved in, IBA; ISO; IEA
- Prkd1 (protein kinase D1): involved in, IBA; ISO; IEA
- Prnp (prion protein): involved in, IGI with Fyn (occurs in cerebral cortex neuron; part of response to amyloid-beta; has input Fyn) PMID:22820466; IEA; ISO
- Ptpn6 (protein tyrosine phosphatase, non-receptor type 6): acts upstream of or within, IDA PMID:10229828
- Rack1 (receptor for activated C kinase 1): acts upstream of or within, ISO PMID:11099474
- Raf1 (Raf1 proto-oncogene, serine/threonine kinase): acts upstream of or within, TAS PMID:10329666
- Rps6ka4 (ribosomal protein S6 kinase A4): involved in, IEA; ISS; ISO
- Rps6ka5 (ribosomal protein S6 kinase A5): involved in, IDA PMID:12628924; IEA; ISO
- Sgk3 (serum/glucocorticoid regulated kinase 3): involved in, IBA; IEA
- Sh2b2 (SH2B adaptor protein 2): involved in, IDA PMID:10872802; IBA
- Sh2b3 (SH2B adaptor protein 3): acts upstream of or within, IDA PMID:11805142 | involved in, IBA
- Sh3bp5 (SH3-domain binding protein 5 (BTK-associated)): acts upstream of or within, ISO PMID:10339589 | involved in, IEA; IBA
- Sh3bp5l (SH3 binding domain protein 5 like): involved in, IEA; IBA
- Sik1 (salt inducible kinase 1): involved in, IDA PMID:15177563; IEA; IBA; ISO
- Sik2 (salt inducible kinase 2): involved in, IDA PMID:12624099; IEA; IBA; ISO
- Sirpb1a (signal-regulatory protein beta 1A): acts upstream of or within, IDA (occurs in macrophage) PMID:15123631
- Smad2 (SMAD family member 2): acts upstream of or within, IDA (occurs in myoblast) PMID:14749725
- Socs2 (suppressor of cytokine signaling 2): acts upstream of or within, IMP PMID:15690087 | involved in, IEA
- Sphk2 (sphingosine kinase 2): involved in, IMP PMID:17346996
- Src (src proto-oncogene, non-receptor tyrosine kinase): acts upstream of or within, IGI with Lrrk1 (occurs in osteoclast) PMID:23526378 | involved in, IMP (has input Cav2; occurs in lung) PMID:12091389; IEA; ISO
- Srpk1 (serine/arginine-rich protein specific kinase 1): involved in, IDA PMID:9446799; IBA; IEA; ISO
- Srpk2 (serine/arginine-rich protein specific kinase 2): involved in, IDA PMID:9446799; IBA; IEA; ISO
- Ss18 (SS18, subunit of BAF chromatin remodeling complex): acts upstream of or within, IDA PMID:17881493
- Stk17b (serine/threonine kinase 17b (apoptosis-inducing)): involved in, ISS; IBA; ISO; IEA
- Syk (spleen tyrosine kinase): acts upstream of or within, IDA PMID:8626447; IMP (occurs in mast cell) PMID:9000133 | involved in, IMP (occurs in dendritic cell; part of stimulatory C-type lectin receptor signaling pathway) PMID:19136564; IEA; ISO
- Tgfbr1 (transforming growth factor, beta receptor I): involved in, ISS
- Thop1 (thimet oligopeptidase 1): acts upstream of or within, IDA PMID:10969067
- Tmem106a (transmembrane protein 106A): involved in, IDA PMID:26215746
- Tssk3 (testis-specific serine kinase 3): involved in, NAS PMID:11597141
- Twf2 (twinfilin actin binding protein 2): acts upstream of or within, ISO PMID:10406962
- Tyk2 (tyrosine kinase 2): involved in, IEA; IBA
- Vav1 (vav guanine nucleotide exchange factor 1): acts upstream of or within, IMP PMID:11070165 | involved in, IEA
- Wnk1 (WNK lysine deficient protein kinase 1): involved in, IBA; ISO; IEA
- Wnk4 (WNK lysine deficient protein kinase 4): involved in, ISS; IBA
- Zap70 (zeta-chain (TCR) associated protein kinase): acts upstream of or within, IMP (occurs in T cell; occurs in thymus) PMID:7630421 | involved in, IEA
- Zfp36 (zinc finger protein 36): acts upstream of or within, IDA (occurs in fibroblast) PMID:7768935

Genes annotated directly: involved in, ISS; IBA; ISO (4):
Hmga2 Map4k3 Mark2 Nod2

Genes annotated directly: involved in, ISS; IEA; ISO (14):
- Lat2 (linker for activation of T cells family, member 2)
- Erbb2 (erb-b2 receptor tyrosine kinase 2)
- Nwd1 (NACHT and WD repeat domain containing 1)
- Lat (linker for activation of T cells)
- Lats2 (large tumor suppressor 2)
- Camk1 (calcium/calmodulin-dependent protein kinase I)
- Notch2 (notch 2)
- Stk3 (serine/threonine kinase 3)
- Nek11 (NIMA (never in mitosis gene a)-related expressed kinase 11)
- Flcn (folliculin)
- Scg2 (secretogranin II)
- Nckap1l (NCK associated protein 1 like)
- Mdk (midkine)
- Wnt11 (WNT family member 11)

Genes annotated directly: involved in, IBA (102):
- Akt2 (Akt serine/threonine kinase 2)
- Akt3 (Akt serine/threonine kinase 3)
- Apbb1ip (amyloid beta precursor protein binding family B member 1 interacting protein)
- Camk4 (calcium/calmodulin-dependent protein kinase IV)
- Camkk1 (calcium/calmodulin-dependent protein kinase kinase 1, alpha)
- Dgka (diacylglycerol kinase, alpha)
- Dgkb (diacylglycerol kinase, beta)
- Dgkd (diacylglycerol kinase, delta)
- Dgke (diacylglycerol kinase, epsilon)
- Dgkg (diacylglycerol kinase, gamma)
- Dgkh (diacylglycerol kinase, eta)
- Dgki (diacylglycerol kinase, iota)
- Dgkq (diacylglycerol kinase, theta)
- Dgkz (diacylglycerol kinase zeta)
- Erbin (Erbb2 interacting protein)
- Gm5157 (predicted gene 5157)
- Gm5890 (predicted gene 5890)
- Gm6176 (predicted gene 6176)
- Gm6882 (predicted gene 6882)
- Gmip (Gem-interacting protein)
- Grb10 (growth factor receptor bound protein 10)
- Grb14 (growth factor receptor bound protein 14)
- Grb7 (growth factor receptor bound protein 7)
- Hmga1 (high mobility group AT-hook 1)
- Hunk (hormonally upregulated Neu-associated kinase)
- Irak1 (interleukin-1 receptor-associated kinase 1)
- Irak2 (interleukin-1 receptor-associated kinase 2)
- Irak3 (interleukin-1 receptor-associated kinase 3)
- Irak4 (interleukin-1 receptor-associated kinase 4)
- Lcp2 (lymphocyte cytosolic protein 2)
- Lrr1 (leucine rich repeat protein 1)
- Lrrc10b (leucine rich repeat containing 10B)
- Lrrc2 (leucine rich repeat containing 2)
- Lrrc30 (leucine rich repeat containing 30)
- Lrrc39 (leucine rich repeat containing 39)
- Lrrc40 (leucine rich repeat containing 40)
- Lrrc58 (leucine rich repeat containing 58)
- Lrrc63 (leucine rich repeat containing 63)
- Lrrc69 (leucine rich repeat containing 69)
- Lrrd1 (leucine rich repeats and death domain containing 1)
- Lrriq4 (leucine-rich repeats and IQ motif containing 4)
- Mak (male germ cell-associated kinase)
- Mapk11 (mitogen-activated protein kinase 11)
- Mapk12 (mitogen-activated protein kinase 12)
- Mapk13 (mitogen-activated protein kinase 13)
- Mapk15 (mitogen-activated protein kinase 15)
- Mapk4 (mitogen-activated protein kinase 4)
- Mapk6 (mitogen-activated protein kinase 6)
- Mapk7 (mitogen-activated protein kinase 7)
- Mapkapk2 (MAP kinase-activated protein kinase 2)
- Mapkapk3 (mitogen-activated protein kinase-activated protein kinase 3)
- Mark3 (MAP/microtubule affinity regulating kinase 3)
- Mark4 (MAP/microtubule affinity regulating kinase 4)
- Mast2 (microtubule associated serine/threonine kinase 2)
- Mast3 (microtubule associated serine/threonine kinase 3)
- Mast4 (microtubule associated serine/threonine kinase family member 4)
- Mastl (microtubule associated serine/threonine kinase-like)
- Mok (MOK protein kinase)
- Nek4 (NIMA (never in mitosis gene a)-related expressed kinase 4)
- Nim1k (NIM1 serine/threonine protein kinase)
- Nrbp1 (nuclear receptor binding protein 1)
- Nrbp2 (nuclear receptor binding protein 2)
- Nrg1 (neuregulin 1)
- Nrg2 (neuregulin 2)
- Oxt (oxytocin)
- Pak1 (p21 (RAC1) activated kinase 1)
- Pak3 (p21 (RAC1) activated kinase 3)
- Pak4 (p21 (RAC1) activated kinase 4)
- Pak5 (p21 (RAC1) activated kinase 5)
- Pak6 (p21 (RAC1) activated kinase 6)
- Pask (PAS domain containing serine/threonine kinase)
- Pdpk1 (3-phosphoinositide dependent protein kinase 1)
- Phlpp1 (PH domain and leucine rich repeat protein phosphatase 1)
- Phlpp2 (PH domain and leucine rich repeat protein phosphatase 2)
- Pidd1 (p53 induced death domain protein 1)
- Pkn1 (protein kinase N1)
- Pkn2 (protein kinase N2)
- Pkn3 (protein kinase N3)
- Ppp1r1a (protein phosphatase 1, regulatory inhibitor subunit 1A)
- Ppp1r1c (protein phosphatase 1, regulatory inhibitor subunit 1C)
- Ppp1r2 (protein phosphatase 1, regulatory inhibitor subunit 2)
- Prkcb (protein kinase C, beta)
- Prkcg (protein kinase C, gamma)
- Prkch (protein kinase C, eta)
- Prkci (protein kinase C, iota)
- Prkd3 (protein kinase D3)
- Raph1 (Ras association (RalGDS/AF-6) and pleckstrin homology domains 1)
- Sh2b1 (SH2B adaptor protein 1)
- Sh2d6 (SH2 domain containing 6)
- Shoc2 (Shoc2, leucine rich repeat scaffold protein)
- Sik3 (SIK family kinase 3)
- Slk (STE20-like kinase)
- Smok3a (sperm motility kinase 3A)
- Srpk3 (serine/arginine-rich protein specific kinase 3)
- Stk10 (serine/threonine kinase 10)
- Stk24 (serine/threonine kinase 24)
- Stk25 (serine/threonine kinase 25 (yeast))
- Stk32a (serine/threonine kinase 32A)
- Stk32b (serine/threonine kinase 32B)
- Stk32c (serine/threonine kinase 32C)
- Wnk2 (WNK lysine deficient protein kinase 2)
- Wnk3 (WNK lysine deficient protein kinase 3)

Genes annotated directly: involved in, IBA; IEA; ISO (10):
Avp, Blnk, Dgkk, Lax1, Mtcp1, Pak2, Prkd2, Sgk1, Sgk2, Stk26

Genes annotated directly: involved in, IEA (138):
- Psen2 (presenilin 2)
- Dcdc2b (doublecortin domain containing 2b)
- Dvl2 (dishevelled segment polarity protein 2)
- Asb13 (ankyrin repeat and SOCS box-containing 13)
- Rgs11 (regulator of G-protein signaling 11)
- Adcy2 (adenylate cyclase 2)
- Asb15 (ankyrin repeat and SOCS box-containing 15)
- Rps6ka2 (ribosomal protein S6 kinase A2)
- Dclk2 (doublecortin-like kinase 2)
- Asb7 (ankyrin repeat and SOCS box-containing 7)
- Tiam2 (T cell lymphoma invasion and metastasis 2)
- Rp1 (retinitis pigmentosa 1 (human))
- Crkl (Crk like proto-oncogene, adaptor protein)
- Plch1 (phospholipase C, eta 1)
- Plcb4 (phospholipase C, beta 4)
- Dclk3 (doublecortin-like kinase 3)
- Depdc7 (DEP domain containing 7)
- Gucy2d (guanylate cyclase 2d)
- Abr (active BCR-related gene)
- Plcd3 (phospholipase C, delta 3)
- Shc2 (SHC (Src homology 2 domain containing) transforming protein 2)
- Prex2 (phosphatidylinositol-3,4,5-trisphosphate-dependent Rac exchange factor 2)
- Asb9 (ankyrin repeat and SOCS box-containing 9)
- Arhgef6 (Rac/Cdc42 guanine nucleotide exchange factor 6)
- Asb14 (ankyrin repeat and SOCS box-containing 14)
- Bmx (BMX non-receptor tyrosine kinase)
- Arhgef12 (Rho guanine nucleotide exchange factor 12)
- Rasa3 (RAS p21 protein activator 3)
- Adcy1 (adenylate cyclase 1)
- Arhgef3 (Rho guanine nucleotide exchange factor 3)
- Wsb2 (WD repeat and SOCS box-containing 2)
- Plcb2 (phospholipase C, beta 2)
- Neurl2 (neuralized E3 ubiquitin protein ligase 2)
- Gpr155 (G protein-coupled receptor 155)
- Rnf7l (ring finger protein 7 like)
- Asb16 (ankyrin repeat and SOCS box-containing 16)
- Socs4 (suppressor of cytokine signaling 4)
- Rasal1 (RAS protein activator like 1 (GAP1 like))
- Wsb1 (WD repeat and SOCS box-containing 1)
- Plcz1 (phospholipase C, zeta 1)
- Dcdc2a (doublecortin domain containing 2a)
- Asb18 (ankyrin repeat and SOCS box-containing 18)
- Plcl1 (phospholipase C-like 1)
- Plcd4 (phospholipase C, delta 4)
- Adcy9 (adenylate cyclase 9)
- Rps6ka1 (ribosomal protein S6 kinase A1)
- Asb3 (ankyrin repeat and SOCS box-containing 3)
- Itsn1 (intersectin 1 (SH3 domain protein 1A))
- Rgs9 (regulator of G-protein signaling 9)
- Net1 (neuroepithelial cell transforming gene 1)
- Dcdc2c (doublecortin domain containing 2C)
- Rasa4 (RAS p21 protein activator 4)
- Arhgef4 (Rho guanine nucleotide exchange factor 4)
- Dclk1 (doublecortin-like kinase 1)
- Adcy5 (adenylate cyclase 5)
- Asb17 (ankyrin repeat and SOCS box-containing 17)
- Socs5 (suppressor of cytokine signaling 5)
- Cish (cytokine inducible SH2-containing protein)
- Vav3 (vav guanine nucleotide exchange factor 3)
- Adcy10 (adenylate cyclase 10)
- Adcy3 (adenylate cyclase 3)
- Plcl2 (phospholipase C-like 2)
- Asb6 (ankyrin repeat and SOCS box-containing 6)
- Myo9a (myosin IXa)
- Arhgef5 (Rho guanine nucleotide exchange factor 5)
- Pld2 (phospholipase D2)
- Adcy7 (adenylate cyclase 7)
- Rp1l1 (retinitis pigmentosa 1 homolog like 1)
- Gucy2f (guanylate cyclase 2f)
- Asb10 (ankyrin repeat and SOCS box-containing 10)
- Prex1 (phosphatidylinositol-3,4,5-trisphosphate-dependent Rac exchange factor 1)
- Dvl3 (dishevelled segment polarity protein 3)
- Igfbp5 (insulin-like growth factor binding protein 5)
- Rps6ka3 (ribosomal protein S6 kinase A3)
- Gucy2g (guanylate cyclase 2g)
- Plcg1 (phospholipase C, gamma 1)
- Dcx (doublecortin)
- Spata13 (spermatogenesis associated 13)
- Shc1 (src homology 2 domain-containing transforming protein C1)
- Asb1 (ankyrin repeat and SOCS box-containing 1)
- Tlr3 (toll-like receptor 3)
- Plek2 (pleckstrin 2)
- Gucy1b2 (guanylate cyclase 1, soluble, beta 2)
- Rgs7 (regulator of G protein signaling 7)
- Rasgrf1 (RAS protein-specific guanine nucleotide-releasing factor 1)
- Plek (pleckstrin)
- Rapgef5 (Rap guanine nucleotide exchange factor (GEF) 5)
- Arhgef11 (Rho guanine nucleotide exchange factor 11)
- Vav2 (vav guanine nucleotide exchange factor 2)
- Rgs6 (regulator of G-protein signaling 6)
- Ect2 (epithelial cell transforming 2)
- Pld1 (phospholipase D1)
- Wfs1 (wolframin ER transmembrane glycoprotein)
- Npr2 (natriuretic peptide receptor 2)
- Myo9b (myosin IXb)
- Gucy1b1 (guanylate cyclase 1, soluble, beta 1)
- Deptor (DEP domain containing MTOR-interacting protein)
- Gucy1a1 (guanylate cyclase 1, soluble, alpha 1)
- Spsb2 (splA/ryanodine receptor domain and SOCS box containing 2)
- Plcb1 (phospholipase C, beta 1)
- Shc3 (src homology 2 domain-containing transforming protein C3)
- Arhgef7 (Rho guanine nucleotide exchange factor)
- Gucy1a2 (guanylate cyclase 1, soluble, alpha 2)
- Plcd1 (phospholipase C, delta 1)
- Asb5 (ankyrin repeat and SOCs box-containing 5)
- Rnf7 (ring finger protein 7)
- Asb11 (ankyrin repeat and SOCS box-containing 11)
- Rab40b (Rab40B, member RAS oncogene family)
- Spsb4 (splA/ryanodine receptor domain and SOCS box containing 4)
- Gucy2c (guanylate cyclase 2c)
- Bid (BH3 interacting domain death agonist)
- Plcb3 (phospholipase C, beta 3)
- Rps6ka6 (ribosomal protein S6 kinase A6)
- Plch2 (phospholipase C, eta 2)
- Depdc1b (DEP domain containing 1B)
- Rasa2 (RAS p21 protein activator 2)
- Socs7 (suppressor of cytokine signaling 7)
- Socs1 (suppressor of cytokine signaling 1)
- Socs6 (suppressor of cytokine signaling 6)
- Depdc5 (DEP domain containing 5)
- Mcf2 (mcf.2 transforming sequence)
- Asb4 (ankyrin repeat and SOCS box-containing 4)
- Shc4 (SHC (Src homology 2 domain containing) family, member 4)
- Dvl1 (dishevelled segment polarity protein 1)
- Tiam1 (T cell lymphoma invasion and metastasis 1)
- Kctd9 (potassium channel tetramerisation domain containing 9)
- Rapgef4 (Rap guanine nucleotide exchange factor (GEF) 4)
- Dnmbp (dynamin binding protein)
- Adcy8 (adenylate cyclase 8)
- Bcr (BCR activator of RhoGEF and GTPase)
- Adcy6 (adenylate cyclase 6)
- Rab40c (Rab40C, member RAS oncogene family)
- Itk (IL2 inducible T cell kinase)
- Asb8 (ankyrin repeat and SOCS box-containing 8)
- Asb2 (ankyrin repeat and SOCS box-containing 2)
- Tec (tec protein tyrosine kinase)
- Depdc1a (DEP domain containing 1a)
- Gucy2e (guanylate cyclase 2e)

Genes annotated directly: involved in, ISS; ISO (4):
- Ddit4 (DNA-damage-inducible transcript 4)
- Ddx3x (DEAD box helicase 3, X-linked)
- Rtkn2 (rhotekin 2)
- Tnik (TRAF2 and NCK interacting kinase)

Genes annotated directly: involved in, IEA; ISO (32):
- Rhebl1 (Ras homolog enriched in brain like 1)
- Rapgef3 (Rap guanine nucleotide exchange factor (GEF) 3)
- Wars1 (tryptophanyl-tRNA synthetase1)
- Zdhhc6 (zinc finger, DHHC domain containing 6)
- Mvp (major vault protein)
- Rraga (Ras-related GTP binding A)
- Cspg4 (chondroitin sulfate proteoglycan 4)
- Pnpla8 (patatin-like phospholipase domain containing 8)
- Htra2 (HtrA serine peptidase 2)
- Ripk3 (receptor-interacting serine-threonine kinase 3)
- Ager (advanced glycosylation end product-specific receptor)
- Npr1 (natriuretic peptide receptor 1)
- Psen1 (presenilin 1)
- Dusp22 (dual specificity phosphatase 22)
- Btk (Bruton agammaglobulinemia tyrosine kinase)
- Rela (Rela proto-oncogene, NFKB subunit)
- Stk4 (serine/threonine kinase 4)
- Ripk1 (receptor (TNFRSF)-interacting serine-threonine kinase 1)
- Rock1 (Rho-associated coiled-coil containing protein kinase 1)
- Adcy4 (adenylate cyclase 4)
- Tfrc (transferrin receptor)
- Myadm (myeloid-associated differentiation marker)
- Lck (lck proto-oncogene, Src family tyrosine kinase)
- Socs3 (suppressor of cytokine signaling 3)
- Rit2 (Ras-like without CAAX 2)
- Terf2ip (telomeric repeat binding factor 2, interacting protein)
- Ripk4 (receptor-interacting serine-threonine kinase 4)
- Hspb1 (heat shock protein family B (small) member 1)
- Hck (Hck proto-oncogene, Src family tyrosine kinase)
- Ddit3 (DNA-damage inducible transcript 3)
- Smad4 (SMAD family member 4)
- Dab2ip (disabled 2 interacting protein)

Genes annotated directly: involved in, ISO (23):
- Prkg2 (protein kinase, cGMP-dependent, type II)
- Map3k2 (mitogen-activated protein kinase kinase kinase 2)
- Nos2 (nitric oxide synthase 2, inducible)
- Ccn2 (cellular communication network factor 2)
- Dlc1 (deleted in liver cancer 1)
- Cd300a (CD300A molecule)
- Arpc2 (actin related protein 2/3 complex, subunit 2)
- Pdgfrb (platelet derived growth factor receptor, beta polypeptide)
- Hmox1 (heme oxygenase 1)
- Ecel1 (endothelin converting enzyme-like 1)
- Cab39 (calcium binding protein 39)
- Gab2 (growth factor receptor bound protein 2-associated protein 2)
- Coro1b (coronin, actin binding protein 1B)
- Rpl10 (ribosomal protein L10)
- Drd2 (dopamine receptor D2)
- Egfr (epidermal growth factor receptor)
- Pdgfb (platelet derived growth factor subunit B)
- Tgfbr3 (transforming growth factor, beta receptor III)
- Smad7 (SMAD family member 7)
- Prkag2 (protein kinase, AMP-activated, gamma 2 non-catalytic subunit)
- Mavs (mitochondrial antiviral signaling protein)
- Pdcd10 (programmed cell death 10)
- Map4k4 (mitogen-activated protein kinase kinase kinase kinase 4)

Genes annotated directly: involved in, ISO; IEA (6):
Smpd2, Dusp1, Lep, Edn1, Casp3, Dmrt1

Genes annotated directly: involved in, IBA; ISO (16):
- Tcl1 (T cell lymphoma breakpoint 1)
- Tlk2 (tousled-like kinase 2 (Arabidopsis))
- Prkce (protein kinase C, epsilon)
- Tcl1b2 (T cell leukemia/lymphoma 1B, 2)
- Tcl1b5 (T cell leukemia/lymphoma 1B, 5)
- Tcl1b3 (T cell leukemia/lymphoma 1B, 3)
- Mapk1 (mitogen-activated protein kinase 1)
- Tlk1 (tousled-like kinase 1)
- Mapk3 (mitogen-activated protein kinase 3)
- Kalrn (kalirin, RhoGEF kinase)
- Tcl1b4 (T cell leukemia/lymphoma 1B, 4)
- Prkcz (protein kinase C, zeta)
- Ppp1r1b (protein phosphatase 1, regulatory inhibitor subunit 1B)
- Prkca (protein kinase C, alpha)
- Tcl1b1 (T cell leukemia/lymphoma 1B, 1)
- Stk39 (serine/threonine kinase 39)

Genes annotated directly: involved in, ISS; IBA; IEA; ISO (7):
- Nod1 (nucleotide-binding oligomerization domain containing 1)
- Stk38 (serine/threonine kinase 38)
- Stk38l (serine/threonine kinase 38 like)
- Map4k2 (mitogen-activated protein kinase kinase kinase kinase 2)
- Oxsr1 (oxidative-stress responsive 1)
- Mfhas1 (malignant fibrous histiocytoma amplified sequence 1)
- Map4k5 (mitogen-activated protein kinase kinase kinase kinase 5)

Complexes and other annotated entities (1):
- Amyloid-beta protein 42 oligomeric complex: involved in, IDA (occurs in cerebral cortex neuron; has input Fyn) PMID:22820466

GO term: intracellular signal transduction
The process in which a signal is passed on to downstream components within the cell, which become activated themselves to further propagate the signal and finally trigger a change in the function or state of the cell.
Identifier: GO:0035556
Parent terms: is a signal transduction
Child terms with annotated genes: cell cycle checkpoint signaling (159); ER-nucleus signaling pathway (33); osmosensory signaling pathway (9); intracellular receptor signaling pathway (264); endoplasmic reticulum unfolded protein response (73); stress-activated protein kinase signaling cascade (22); TOR signaling (94); mitochondria-nucleus signaling pathway (1); hippo signaling (28); signal transduction in response to DNA damage (153); phosphatidylinositol-mediated signaling (25); protein kinase C signaling (4); signal transduction by p53 class mediator (93); intrinsic apoptotic signaling pathway (169); hypoxia-inducible factor-1alpha signaling pathway (4); intracellular signaling cassette (787)
